Gene set: CIRBP-AS1
Species: Homo sapiens
Database: Enrichr library lncHUB lncRNA Co-Expression
Set type: genes whose expression correlates most with the named gene across public RNA-seq samples
Resource: https://amp.pharm.mssm.edu/lnchub/

Genes (100):
ABHD17A ADAT3 AKT1S1 AMIGO3 ANAPC2 AP2S1 APBA3 ARHGDIA ARMC5 ATAD3A ATP5F1D AURKAIP1 B3GALT6 B3GAT3 BRAT1 BRICD5 C19orf73 CACTIN CARD9 CHAF1A CHRNE CLN6 COMMD4 CSNK1G2 DAZAP1
DOHH DOT1L DUS3L EME1 ETV2 EXOSC4 FAM174C FZR1 HDAC10 HYPK KLF16 LENG9 LRRC45 LSMEM2 MAP2K2 MBD3 MBLAC1 MED16 METTL22 MRPL41 MRPS11 NAIF1 NCLN NDUFAF8 NDUFS7
NOC4L NOL12 OGFOD2 OXLD1 P2RY11 PANO1 PIAS4 PIDD1 POLR2E POLRMT PPAN-P2RY11 PPCDC PSMC3IP PUSL1 QTGAL REXO1 RHBDD3 RNF126 SAC3D1 SF3A2 SGTA SIRT6 SLC39A3 SLC66A1 SPOUT1
SRM STK11 SURF2 TAF6L TEDC1 TELO2 TEPSIN THOP1 TIMM13 TMEM138 TMEM259 TPGS1 TRABD TRMU TSSC4 UBE2M UFSP1 VMAC WDR18 YJU2 ZMYND19 ZNF408 ZNF668 ZNHIT2 ZSCAN22
